Disease: primary ciliary dyskinesia 48
Species: Homo sapiens
Database: Alliance of Genome Resources disease annotations
Description: A primary ciliary dyskinesia characterized by recurrent upper and lower respiratory infections due to impaired ciliary movement and clearance, resulting from defects in the radial spokes and central pairs of microtubules in motile cilia that has material basis in homozygous mutation in the NME5 gene on chromosome 5q31. Situs abnormalities have not been reported.
Identifier: DOID:0070761
Synonyms: CILD48; primary ciliary dyskinesia-48 without situs inversus
Parent terms: is a autosomal recessive disease; is a primary ciliary dyskinesia
Evidence codes: IAGP association of genotype and phenotype

Associated genes (1):
- NME5 (NME/NM23 family member 5): implicated, IAGP
